GO term: regulation of thyroid hormone receptor signaling pathway
Species: Rattus norvegicus
Database: Gene Ontology annotations
Description: Any process that modulates the frequency, rate or extent of a thyroid hormone mediated signaling pathway.
Identifier: GO:0002155
Synonyms: regulation of thyroid hormone mediated signaling pathway; regulation of thyroid hormone mediated signalling pathway
Parent terms: is a regulation of intracellular signal transduction
Regulates: regulates thyroid hormone receptor signaling pathway
Child terms with annotated genes: positive regulation of thyroid hormone receptor signaling pathway (3)
Aspect: biological process
Evidence codes: ISO sequence orthology

Genes annotated directly: acts upstream of or within, ISO (5):
- Prcp (prolylcarboxypeptidase)
- Ncor1 (nuclear receptor co-repressor 1)
- Ncoa1 (nuclear receptor coactivator 1)
- Thra (thyroid hormone receptor alpha)
- Gphb5 (glycoprotein hormone subunit beta 5)

Further genes annotated to more specific terms (2):
- Rxra (retinoid X receptor alpha)
- Thrb (thyroid hormone receptor beta)
